Set: hsa-miR-375
Species: Homo sapiens
Database: Harmonizome dataset TargetScan Predicted Nonconserved microRNA Targets
Description: microRNA 375. microRNAs (miRNAs) are short (20-24 nt) non-coding RNAs that are involved in post-transcriptional regulation of gene expression in multicellular organisms by affecting both the stability and translation of mRNAs. miRNAs are transcribed by RNA polymerase II as part of capped and polyadenylated primary transcripts (pri-miRNAs) that can be either protein-coding or non-coding. The primary transcript is cleaved by the Drosha ribonuclease III enzyme to produce an approximately 70-nt stem-loop precursor miRNA (pre-miRNA), which is further cleaved by the cytoplasmic Dicer ribonuclease to generate the mature miRNA and antisense miRNA star (miRNA*) products. The mature miRNA is incorporated into a RNA-induced silencing complex (RISC), which recognizes target mRNAs through imperfect base pairing with the miRNA and most commonly results in translational inhibition or destabilization of the target mRNA. The RefSeq represents the predicted microRNA stem-loop. [provided by RefSeq, Sep 2009] (NCBI Entrez Gene Database, 494324)
Link: http://www.targetscan.org/cgi-bin/targetscan/vert_70/targetscan.cgi?mirg=hsa-miR-375
Set type: microRNA
Association: target gene-microRNA associations predicted using nonconserved miRNA seed sequences
Measurement: association by computational motif search

Genes (338):
RLF, ZIC1, CLEC5A, SH3PXD2A, XAF1, SPINK13, ZNF471, SYNCRIP, DTHD1, NKPD1, SLC6A3, RANBP3, ANKRD34A, KRTAP1-3, CLCA2, THRB, SBSPON, POU3F1, NPY2R, CXCL12, APBB2, ZNF695, TIFAB, ZBTB33, BDH2,
TOM1L2, CYS1, SH3GLB1, CNOT7, HSD17B13, SHISA9, OXTR, RBPMS, SLC46A2, HOXB3, EIF1AY, KMT2A, MMD, FBXO10, GUF1, SELENOF, VPS13B, PLEKHM2, HOXB9, STON1, RAPGEF3, ZNF658, CENPO, DCAF12L1, WDTC1,
NPAS3, PDGFD, HOXD3, WDR37, SGK3, CCSER1, SRSF7, STBD1, RB1CC1, CACNG4, RD3, FNDC3B, TCIM, C8orf44-SGK3, GCSAM, SLCO1A2, MFSD1, CCDC181, ZNF146, TSPAN18, MYO19, CERKL, CALCOCO1, DGKH, EGFR,
XKR7, MLEC, NOM1, RAB39A, RIDA, OGG1, CXADR, CDIN1, ERCC6L2, MOB3A, SUPT3H, LRRN3, DLG2, RPAP3, SEC23A, NPIPB5, CNIH4, GABRG1, SDHA, PDE4A, USP6, MAGEH1, AS3MT, MYO18B, FAM86C1P,
TRAM2, KLHL20, MRPL32, BLTP1, ST3GAL2, DDX50, ZNF280D, MAST4, RNASEL, NPIPB3, MSH3, ROBO2, ECT2L, CHM, HOXA5, CACNG2, TBC1D9, PDE7B, PRDX6, CNN3, PDE8A, ZBED11, NOVA1, SLC38A11, SNX6,
CYP7B1, TYW2, ZNF436, CRISPLD2, NPHP4, NOX3, ZBTB20, EBPL, REST, FLRT3, GAB1, SUPT7L, ARAP2, HEY1, TMEM207, PPIL1, GSG1L, C16orf46, CP, PPM1A, ABRACL, ZNF547, INSIG1, RNF139, AVPR1A,
SERPINB8, MB21D2, ARHGEF26, PPP1R21, TIMM8B, PCDHB6, SOX14, SLC25A23, MST1R, DCLK3, ZMAT4, SMYD1, TLL1, DMXL1, ASF1A, METTL14, APEX1, P2RY13, MBD2, ZRANB3, OCLN, BCO2, OR11A1, FAM221A, GOLPH3,
ZSCAN25, COG2, FBXL13, SGCZ, EDIL3, ZC3H14, FAM135A, PDHA1, FUZ, PPP3CC, RBM12B, SLC25A21, PARP15, DLGAP1, MAEL, MITF, INTS6L, SASS6, PCDH20, FRYL, ESRRG, NETO1, SMIM18, LIG4, GADD45A,
SLC25A31, SLC35A2, CCDC102B, RFC3, TRPM3, MAP4K3, TENT2, CTBS, IGFBP4, SINHCAF, NEMP1, HOXC10, GRM8, MPP7, STX11, MAP10, PCBD2, TOGARAM1, DOCK8, CRISPLD1, GRIA4, MOB1A, EFCAB5, CYB5B, ZNF624,
CUL5, FPR2, PLSCR1, HMGCS2, SAMD11, MAP3K7, EEF2KMT, MID2, GAPT, CARNMT1, DCHS2, TCAIM, GPHN, MSMP, TRAPPC6B, PIP4P2, CYP4Z1, SETBP1, KCNB2, PCYOX1, CCDC30, MAT2B, RAB33B, GK5, C1GALT1,
HDAC8, RAB3GAP2, TRIM51, ZIC5, PALM2AKAP2, CNOT11, ZNF273, YBX1, SFRP4, PLEKHA3, JAK2, KLHL41, HERC4, ZFP36L2, EIF2S1, TOPORS, GYPA, APOB, CREM, PDZD8, SLC16A12, PPBP, ABHD6, ZNF829, ZNF281,
METTL21C, SLFN11, KCNU1, GAP43, KRTAP24-1, PLPPR5, CCL28, XYLB, COL4A3, CX3CR1, DIRAS3, GPATCH11, POC1B, GMFB, TMEM126B, TGDS, ELAPOR2, SLC10A7, PCDH11X, DRAM1, EIF3J, BCL6, NPY5R, SPCS3, CAAP1,
ZFPM2, SMIM20, FNDC9, EBF2, MRPL30, ZNF626, SPOCK3, MCTP1, CD44, PBRM1, RPRD1A, MYOCD, NOG, STT3A, CCDC80, ACTRT3, TMEM106B, SOCS5, STK38L, ARID2, SPAG1, FN1, PNPLA8, UFD1, DMRTC1,
DMRTC1B, ITPR1, POU4F2, GPM6B, SLC22A5, ZFP69, KIF4B, TOM1L1, BHMT, MED8, RPL22L1, CCDC73, RPN1
